Organism: Mus musculus
Source: DIANA-TarBase v9

Targets supported by HITS-CLIP (4):
Dr1, Ccng1, Atp6v1b2, Cdc42bpg

microRNA: mmu-miR-7667-5p
